Cbx5 (chromobox 5)
Mus musculus, ChIP-Atlas target genes

Method: ChIP-seq peaks within 5 kb of the transcription start site, averaged over public experiments; at most 1,000 genes are listed

Genes ranked by mean peak score (285):
Tcstv3, Cldn34d, Brox, Aida, Kpna1, Or6c213, Abhd6, Oasl1, Asmt, Il31ra, Wwox, Cdh12, Vmn2r102, Csf2ra, Zfp143, Clcn4, Sspn, Copz1, Nemf, Esr1, Rps29, Vmn2r4, Tent5c, Tmem125, Sfi1,
Dchs2, Vmn1r2, Ifna13, Trim50, Ankar, Nap1l5, Fam227b, Dtwd1, Malt1, Rasip1, Izumo1, Erdr1x, Or6d12, Plagl1, Gnas, Aadacl2fm1, Or4f62, Prkdc, Endou, C4bp, Inpp5f, Lcn4, Osgep, Apex1, Orc2,
Duxf4, Ccdc117, Nat8f3, Acsm3, Gng10, Pxt1, Alox15, Or4c10b, Prpf39, Esp8, Or10a48, Nwd1, Abcg2, Serpinb1c, Nefm, Or14j8, Nat8f2, Catsper3, Hdx, Grk1, Gm11100, Cyp2c67, Ccdc28a, Pi4k2b, Bcat1,
Cadps, Bmp8b, Or2y16, Ly6g2, Dmxl1, Bglap3, Tbc1d30, Nlrp9c, Bckdhb, Rgcc, Or5w19, Abca13, Lpar6, Tmem94, Gzmc, Dux, Tas2r134, Or2b6, Yy2, Slc39a12, Npy6r, Defb7, Csta2, Zfp629, Or8k53,
Chrac1, Eci3, Or2ak5, Cyp2c40, Nat8f5, Sgce, Peg10, Zfp575, Ethe1, Cabin1, Nhlrc1, Cald1, Qng1, Plekhg4, Rgs20, Or4k41, Gramd1c, Mras, Tmem115, Acot6, Spata22, Spaca5, Shroom4, Eif4enif1, Tor1b,
Gm10406, Atxn1l, Abcc12, Or8g26, Or6c8b, Rrn3, Zmym6, Vmn2r-ps158, Zfp580, Or6b2b, Adh5, Micu2, Vstm5, D630023F18Rik, Cfap418, Spop, Ankrd13c, Smarca5, Htt, AU021092, Or51af1, Pink1, Gm6902, Crebzf, Cdkn2a,
H2-T27, Dlg2, Maea, Ccnh, Casp8, Akr1c13, Tasor2, Armh3, S100a6, Cd8a, Rnase10, Fbxl4, Ephx2, Gnpnat1, Lair1, Nr3c1, Rpe, Usp29, Ska1, Peg3, Zcwpw1, Mepce, Vmn2r20, Gtf3c3, Grin1,
Snurf, Snrpn, Ogfod2, Ppp1r8, H2az2, Magohb, Rbm46, Dcaf7, Tpst1, Sox30, Vmn2r62, Mrpl44, Hdac2, Ddx19b, Aars1, Gm3667, AY761185, Cfap97d2, Selenoi, Serpinb9e, Lrrfip1, Fbxo46, Meiosin, Zfp872, Vmn1r238,
Dazl, Champ1, Meiob, Eif5a2, Zfp982, Tdrkh, Or4b13, Mfap2, Or2n1d, Pramel17, Ap1g1, Slc22a13, Serpinb9g, Kng2, Clec3b, Elp6, Wdr17, Cmc1, Retreg1, Ptgis, Ttll4, Ptprs, Taar1, Med24, Dlg3,
Mrps31, Mov10l1, Mlc1, Tex12, Mterf1a, Uqcc2, Tmem243, Sec24c, Rubcn, Fyttd1, Poc1b, B3galt9, Fbxw2, Sncb, Prr14, Miox, Gm51573, Catsperg2, Ankrd1, Igf2, Amn1, Gm5165, Ddx4, Smc1b, Malrd1,
Ciart, Ablim1, Magee2, Ankrd45, Pabpc6, Vmn2r22, Ppip5k1, Gm32856, Ckmt1, Slc25a31, Or56b1b, Ttyh3, Taf1c, Adad2, Pilra, Or5b113, Serpina5, Neto2, Tex19.1, Tmem181a, Pomt2, Nnat, Gstz1, Sycp2, Atf1,
Tdrd12, Crygd, Or8g22, Vdac1, Spin2d, Clec2g, Ifitm3, Rad21l, Aoc1, Mtr
